Organism: Homo sapiens
Source: ChEA3 tissue library, other lower GI
Content: genes co-expressed with the factor in samples of this tissue

Co-expressed genes (300):
PCDHGB7, ALDH1L2, ZMAT3, MTND4P14, EDA2R, SCN8A, SPOCK1, SYPL2, PPM1AP1, RP11-730A19.9, LTBP2, ASAP1, ANTXR1, GABRA5, MAGOH3P, VAX2, TGFBI, ADRA1D, KIF26B, PCDHGA12, SERINC4, TIMP2, ST6GALNAC4P1, PCDHGB2, XPOT,
OLFML2A, KCND2, RP11-310H4.6, F2R, PCDHGA9, PLBD2, VAT1L, PCDHGB5, GPNMB, LOX, PRKCA, STS, FBXL7, HOXD10, TPP1, HCN2, CYP2F2P, KDELR3, HTR1B, S1PR3, SPOCD1, NID2, HS3ST3A1, PCDHGA7, LPAR1,
CALU, PEAR1, PCDHGA11, TRAM2, TBC1D3D, FBLN5, YWHAQP6, PCDHGA4, PCDHGB1, MASP1, PRRX1, BAG2, RP5-878I13.2, RNF182, RP11-589M4.4, DPY19L2P5, CGB7, EPAS1, GPR176, SEPTIN11, SLC2A10, ACVR1, AC000078.5, INSYN2B, FGF7,
ULBP2, THBS2, PCDHGA2, GOLGA7, PXK, CDC42EP3, RECK, MAMLD1, SCD, LPCAT2, GJA3, DSEL, PDGFD, SLC7A11, SRPX2, DUSP7, OTULINL, FADS2, LOXL2, CALD1, FMN2, EHD3, DRAM1, GDF1, PCDHGA3,
BACE1, DKK3, AHRR, NTF4, COX7CP1, MFAP4, CTD-2228K2.2, ARHGAP23, FNDC3A, HOXD13, PLSCR4, PDE7B, RAB3B, C14orf132, WASF3, NETO1, SLC6A9, MMP2, NT5E, LAMA1, CUX1, MBNL2, SHC3, KCTD7, MOSPD1,
RP11-339B21.8, CLMP, SH3PXD2A, FAM43A, LLNLR-271C9.1, WNT5A, STC2, GARS1, CREB3L2, FRMD6, AC008522.1, RP5-1142J19.2, RP11-212D19.4, FAM167A, DNM1P34, AC012065.5, RAB23, CTC-571O20.1, RAI14, PXDN, SETD7, F2RL2, BDKRB2, ZNF281, PRNP,
LATS2, DOCK11, PHTF2, BNC1, TNFRSF19, AXL, DPYSL2, RHBDD1, AC004057.1, CH17-472G23.1, FAM171B, PATL1, MAP1LC3B, TMEM185B, RND3, CDH13, NID1, SCRN1, SLC1A5, RP11-566K19.5, C11orf87, CITED2, FOXL2NB, LRCH2, AFAP1,
TPM4, GS1-184P14.2, SYT11, CH507-42P11.2, CDK2AP1, HTR2B, TEAD1, PDGFRB, KLHL29, EXT1, MMP14, GORASP2, SPMAP2L, SRP68P3, CBS, KIRREL1, GLIS1, KIF3C, RP11-195F19.29, OXTR, SULF1, RP11-100G15.7, MARCHF4, IRX2, ITGA11,
DDR2, BPGM, FABP7P2, MPZL1, ERMP1, KLF17P2, PCDHGA10, RP11-598P20.3, SERTAD2, GLI2, ULBP3, SLC41A1, ARCN1, MSANTD3, RPS26P15, KCNK2, TFAP2C, BICC1, RP11-269G24.7, ELSPBP1, MTMR2, SPIRE1, PCDHGA1, FHL2, MDFIC,
FAM180A, UBQLN2, ADM2, FADS1, LRP12, SOCS5, RIPPLY1, VCL, INA, BNC2, APBA1, LDLR, ADAM9, NR2F2, KCTD10, NXPH4, PDCD1LG2, GBX2, CCBE1, UBAP2L, ST6GALNAC5, CRTC3, EVC, KLHL10, CD109,
NAV1, FAP, CH17-164J11.1, RP4-614C10.1, GSK3B, ARHGAP24, SNAI2, MID2, METTL21C, ARHGAP23P1, ZFP36L1, PCDHGB3, MINAR1, DYRK3, IRX2-DT, FIGN, DGKI, C1orf198, TENM3, WNK1, PWWP3B, SLC16A2, OR2S2, TMEM39A, PDGFC,
UBE2V1, RP11-381E24.1, CTD-2224J9.8, SPRED2, DUSP10, RP11-368P15.2, GAL3ST2, PSG1, ANGPT1, CNNM1, ASNS, HTR6, PSG5, SNX19, TEX261, PSG4, RBFOX2, KLF7, RASL11B, FBXO10, TSHZ1, GNA12, RPLP1P13, CTB-60B18.22, RP11-690I21.1

Transcription factor: MKX (mohawk homeobox)
